# RP11-152P17.3

Organism: Homo sapiens
Source: miEAA, NPInter mature

microRNAs (1):
- hsa-miR-216a-3p
